# respiratory burst after phagocytosis

Organism: Xenopus laevis
Source: Gene Ontology annotations
Aspect: biological process
Evidence codes: ISS sequence or structural similarity

A phase of elevated metabolic activity, during which oxygen consumption increases, that occurs in neutrophils, monocytes, and macrophages shortly after phagocytosing material. An enhanced uptake of oxygen leads to the production, by an NADH dependent system, of hydrogen peroxide (H2O2), superoxide anions and hydroxyl radicals, which play a part in microbiocidal activity.

Genes annotated directly (1):
- cybc1.L (cytochrome b-245 chaperone 1 L homeolog): acts upstream of or within, ISS

Identifier: GO:0045728
Synonyms: metabolic burst after phagocytosis; oxidative burst after phagocytosis
Parent terms: is a respiratory burst involved in defense response
